Gene list: H3K4me1_CH12.LX_mm9_1 (part 1 of 2)
Species: Mus musculus (genes given as human orthologs)
Database: Harmonizome dataset ENCODE Histone Modification Site Profiles
Set type: histone modification site profile
Association: gene-histone modification site profile associations by modification of histone near gene in cell line
Measurement: histone DNA-binding by ChIP-seq

Genes (5894):
AAAS, AACS, AAGAB, AAMP, AANAT, AARS2, ABCA2, ABCA3, ABCA5, ABCB1, ABCB8, ABCC1, ABCC3, ABCC6, ABCG5, ABCG8, ABHD1, ABHD10, ABHD11, ABHD12, ABHD13, ABHD14A, ABHD14B, ABHD15, ABHD16A,
ABHD16B, ABHD6, ABHD8, ABI1, ABI3, ABI3BP, ABLIM1, ABLIM3, ABRA, ABT1, ABTB1, ABTB2, ACAA1, ACAD10, ACAD11, ACAD8, ACADL, ACADS, ACADSB, ACADVL, ACAP1, ACAP3, ACAT2, ACBD4, ACBD7,
ACCSL, ACD, ACE, ACER2, ACHE, ACKR3, ACO1, ACOD1, ACOT2, ACOT7, ACOT8, ACOX1, ACOX3, ACP3, ACSF2, ACSF3, ACSL1, ACSL6, ACSM1, ACSS1, ACSS2, ACTA2, ACTG1, ACTG2, ACTL6A,
ACTR10, ACTR1A, ACTR1B, ACTR3, ACTR3B, ACTR5, ACTRT3, ACVR1B, ACY1, ACYP1, ADA, ADAM15, ADAM1B, ADAM2, ADAM8, ADAM9, ADAMTS10, ADAMTS13, ADAMTS17, ADAMTS4, ADAMTS7, ADAMTSL4, ADAMTSL5, ADAP1, ADAR,
ADARB1, ADAT2, ADAT3, ADCK1, ADCK2, ADCY9, ADD1, ADD3, ADGRA2, ADGRB2, ADGRE1, ADGRE4P, ADGRG1, ADGRG5, ADH5, ADHFE1, ADIPOQ, ADIPOR1, ADISSP, ADM2, ADNP, ADNP2, ADORA1, ADPGK, ADPRS,
ADRM1, ADSL, ADSS1, ADTRP, AFAP1, AFAP1L1, AFAP1L2, AFDN, AFF3, AFG3L1P, AFG3L2, AGAP3, AGBL2, AGBL5, AGGF1, AGL, AGMAT, AGPAT1, AGPAT2, AGPAT3, AGPAT5, AGRN, AGT, AGTPBP1, AGTRAP,
AHNAK, AHSA1, AICDA, AIF1, AIFM2, AIFM3, AIG1, AIMP2, AIP, AIRN, AJM1, AK2, AK3, AK7, AK8, AKAP10, AKAP12, AKAP19, AKAP8L, AKAP9, AKNAD1, AKR1B1, AKR7A2, AKT2, ALDH18A1,
ALDH1L1, ALDH3A1, ALDH3B1, ALDH4A1, ALDH7A1, ALDH8A1, ALDOA, ALDOC, ALG10B, ALG13, ALG2, ALG3, ALKBH2, ALKBH5, ALKBH6, ALKBH8, ALOX15B, ALOX5, ALOX5AP, ALOXE3, ALPI, ALPK2, AMBN, AMER1, AMER3,
AMIGO1, AMN, AMN1, AMZ2, ANAPC1, ANAPC15, ANAPC16, ANAPC4, ANAPC5, ANAPC7, ANGEL1, ANGPT4, ANGPTL4, ANGPTL6, ANK2, ANKK1, ANKLE1, ANKRD13A, ANKRD13B, ANKRD13D, ANKRD24, ANKRD26, ANKRD27, ANKRD29, ANKRD33B,
ANKRD34C, ANKRD40, ANKRD42, ANKRD49, ANKRD50, ANKRD52, ANKRD54, ANKRD55, ANKRD63, ANKRD9, ANKS1A, ANKS3, ANKUB1, ANKZF1, ANO10, ANO8, ANO9, ANP32B, ANTKMT, ANXA1, ANXA11, ANXA3, ANXA4, ANXA6, ANXA7,
ANXA8, AOAH, AP1AR, AP1G2, AP1S1, AP1S3, AP2A1, AP2B1, AP2S1, AP3B1, AP3D1, AP4E1, AP4M1, AP5B1, AP5S1, AP5Z1, APBA3, APC, APCS, APEH, APH1A, APIP, APLN, APOBEC4, APOBR,
APOC4, APOD, APOE, APOLD1, APPL2, APRT, APTX, AQP11, AQP3, AQP4, AQP8, ARAF, ARAP1, ARB2A, ARC, ARF3, ARF5, ARFGAP1, ARFGAP2, ARFGEF2, ARFIP2, ARFRP1, ARG2, ARHGAP1, ARHGAP10,
ARHGAP15, ARHGAP17, ARHGAP19, ARHGAP22, ARHGAP24, ARHGAP25, ARHGAP26, ARHGAP32, ARHGAP33, ARHGAP4, ARHGAP45, ARHGAP8, ARHGAP9, ARHGDIG, ARHGEF1, ARHGEF11, ARHGEF15, ARHGEF2, ARHGEF3, ARHGEF38, ARHGEF4, ARHGEF40, ARID3C, ARID5A, ARL10,
ARL11, ARL14EP, ARL15, ARL16, ARL2, ARL3, ARL6IP4, ARL8A, ARL8B, ARL9, ARMC1, ARMC2, ARMC5, ARMC6, ARMC8, ARMCX1, ARMCX3, ARMCX4, ARMCX6, ARPC1A, ARPP19, ARRB1, ARRB2, ARRDC1, ARSA,
ART1, ART5, ARTN, ARV1, AS3MT, ASAH1, ASB1, ASB10, ASB13, ASB15, ASB6, ASCC1, ASCC2, ASCL2, ASCL3, ASCL4, ASF1A, ASIC1, ASIC4, ASL, ASPA, ASPDH, ASPH, ASPHD1, ASS1,
ASTE1, ASTL, ASTN1, ATAD1, ATAT1, ATCAY, ATF1, ATF2, ATG10, ATG13, ATG2B, ATG4D, ATG5, ATG9A, ATG9B, ATN1, ATOH8, ATOSA, ATOSB, ATOX1, ATP13A1, ATP13A3, ATP1A3, ATP1A4, ATP1B1,
ATP1B2, ATP1B3, ATP23, ATP2A1, ATP2A2, ATP2A3, ATP2B4, ATP5F1A, ATP5F1B, ATP5F1C, ATP5MC1, ATP5MC2, ATP5ME, ATP5PD, ATP5PF, ATP6V0A2, ATP6V0B, ATP6V0C, ATP6V0D1, ATP6V0E1, ATP6V1C1, ATP6V1C2, ATP6V1F, ATP6V1G1, ATP6V1H,
ATP8B3, ATP8B4, ATP9B, ATPAF2, ATPSCKMT, ATR, ATRIP, ATRN, ATXN2, ATXN7L2, ATXN7L3, AUP1, AVIL, AVP, AVPR1B, AXIN1, AXIN2, AXL, AZGP1, B3GALNT1, B3GALT6, B3GAT2, B3GLCT, B3GNT1, B3GNT7,
B3GNT9, B4GALNT1, B4GALNT4, B4GALT1, B9D1, B9D2, BABAM1, BACC1, BACE2, BAD, BAG1, BAG2, BAG3, BAG5, BAHD1, BAIAP2, BANF1, BANK1, BAP1, BARHL1, BATF, BATF2, BATF3, BCAM, BCAT2,
BCKDHA, BCKDK, BCL10, BCL2, BCL2L12, BCL2L15, BCL3, BCL7A, BCL7C, BCL9L, BCO2, BEGAIN, BET1, BET1L, BEX3, BFSP2, BHLHA15, BHLHE23, BICD2, BICDL1, BICDL2, BICRAL, BIK, BIN2, BIRC5,
BIVM, BKGD, BLK, BLM, BLOC1S1, BLOC1S2, BLOC1S3, BLOC1S5, BLOC1S6, BLTP1, BLVRA, BLVRB, BMAL1, BMP8A, BMP8B, BNIP1, BNIP3, BNIP3L, BOD1, BOD1L1, BOLA1, BOLA2, BOLA3, BORCS7, BORCS8,
BPGM, BPHL, BPI, BRAF, BRAP, BRAT1, BRCA2, BRD2, BRD7, BRD8, BRF1, BRICD5, BRK1, BRME1, BRMS1, BRMS1L, BSND, BSPRY, BST1, BTBD16, BTBD19, BTBD2, BTBD7, BTBD9, BTC,
BTD, BTG2, BTLA, BTNL10P, BTNL2, BTNL9, BTRC, BUD13, BUD23, BYSL, BZW1, C10orf88, C11orf58, C11orf68, C11orf71, C12orf43, C12orf56, C12orf71, C15orf62, C16orf46, C16orf54, C16orf86, C16orf90, C17orf100, C17orf78,
C18ORF21, C19orf12, C19orf38, C19orf44, C19orf47, C1orf162, C1orf174, C1orf50, C1orf53, C1orf54, C1orf74, C1QB, C1QTNF1, C1QTNF6, C1RL, C2, C20orf173, C22orf23, C2CD2, C2CD2L, C2CD4C, C2CD5, C2orf68, C2orf76, C2orf81,
C3AR1, C3orf18, C4orf36, C5AR1, C5orf22, C5orf34, C5orf63, C6orf118, C6orf136, C6orf47, C6orf89, C7orf25, C8G, C8orf58, C8orf76, C9orf40, C9orf72, C9orf78, CA11, CA12, CA14, CAAP1, CABCOCO1, CABLES2, CABP1,
CABP4, CABYR, CACFD1, CACNA1G, CACNB1, CACNB2, CACNB3, CACNG1, CACTIN, CADM3, CADM4, CAGE1, CALB2, CALCB, CALCOCO1, CALCRL, CALHM1, CALHM2, CALHM5, CALML3, CALR, CALR3, CALY, CAMK1, CAMK2A,
CAMK2G, CAMK2N1, CAMKMT, CAMKV, CAMLG, CAND2, CAPG, CAPN1, CAPN15, CAPN2, CAPN3, CAPN5, CAPN7, CAPN9, CAPZA2, CAPZB, CARD10, CARD11, CARHSP1, CARM1, CARMIL3, CARNMT1, CARS2, CASD1, CASKIN2,
CASP4, CASP6, CASS4, CATSPERD, CATSPERT, CATSPERZ, CAV1, CAV2, CBARP, CBFA2T2, CBFA2T3, CBLL1, CBLN3, CBR3, CBR4, CBS, CBX4, CBX7, CBX8, CC2D1A, CC2D1B, CCAR2, CCDC102A, CCDC12, CCDC124,
CCDC134, CCDC137, CCDC138, CCDC14, CCDC142, CCDC15, CCDC162P, CCDC167, CCDC170, CCDC174, CCDC180, CCDC184, CCDC22, CCDC24, CCDC25, CCDC32, CCDC38, CCDC39, CCDC43, CCDC47, CCDC51, CCDC54, CCDC62, CCDC69, CCDC71,
CCDC80, CCDC81, CCDC85B, CCDC87, CCDC88B, CCDC91, CCDC93, CCHCR1, CCKAR, CCL17, CCL2, CCL20, CCL3, CCL4, CCL5, CCM2, CCN4, CCND1, CCND3, CCNE1, CCNE2, CCNF, CCNJ, CCNL2, CCNO,
CCP110, CCR1, CCR10, CCR4, CCR6, CCR7, CCR9, CCRL2, CCS, CCT5, CCT6A, CCT8, CD151, CD180, CD19, CD1D, CD2, CD22, CD276, CD28, CD2BP2, CD300A, CD300C, CD300LD, CD300LF,
CD300LG, CD37, CD3D, CD3E, CD3G, CD40, CD44, CD46, CD47, CD48, CD5, CD52, CD5L, CD6, CD68, CD70, CD72, CD74, CD79A, CD82, CD84, CD86, CD8A, CD8B, CD9,
CDA, CDAN1, CDC123, CDC14A, CDC16, CDC20, CDC23, CDC25B, CDC34, CDC37L1, CDC42BPA, CDC42BPB, CDC42BPG, CDC42EP2, CDC42EP5, CDC45, CDC5L, CDC7, CDCA4, CDCA5, CDCA7, CDCP2, CDH1, CDH17, CDH22,
CDH23, CDH24, CDH5, CDHR5, CDIP1, CDK2, CDK2AP2, CDK4, CDK5R1, CDK5RAP1, CDK5RAP3, CDK9, CDKAL1, CDKL2, CDKL3, CDKL4, CDKN1A, CDKN3, CDNF, CDPF1, CDSN, CDT1, CDV3, CDYL2, CEBPB,
CEBPD, CEBPE, CEBPZ, CELA1, CELF2, CENPA, CENPB, CENPC, CENPK, CENPN, CENPT, CENPU, CENPV, CENPW, CEP120, CEP128, CEP131, CEP15, CEP152, CEP162, CEP170B, CEP192, CEP20, CEP295, CEP295NL,
CEP83, CEP89, CERCAM, CERK, CERS1, CERS3, CERS4, CETN1, CFAP100, CFAP119, CFAP126, CFAP144P1, CFAP161, CFAP184, CFAP20, CFAP299, CFAP418, CFAP43, CFAP45, CFAP52, CFAP58, CFAP73, CFAP91, CFC1, CFI,
CFL2, CFP, CH25H, CHAC1, CHADL, CHAMP1, CHCHD5, CHCHD6, CHD1L, CHD4, CHD5, CHD6, CHEK2, CHERP, CHGB, CHIC2, CHID1, CHIT1, CHKA, CHLSN, CHMP1A, CHMP2A, CHMP2B, CHMP4C, CHMP5,
CHMP6, CHPF, CHPF2, CHRAC1, CHRNB4, CHRND, CHRNG, CHST12, CHST14, CHST4, CHST7, CHTF18, CHUK, CHURC1, CIAO1, CIAO2A, CIAO2B, CIAO3, CIB1, CIB3, CIBAR2, CIC, CIDEA, CIDEC, CILP2,
CIMAP2, CIMIP6, CINP, CIP2A, CIRBP, CIROZ, CISD3, CISH, CIT, CITED1, CKAP2, CKAP2L, CKM, CKMT2, CKS1B, CLASP1, CLASRP, CLCC1, CLCF1, CLCN2, CLCN6, CLCN7, CLCNKB, CLDN25, CLDN4,
CLDN6, CLDN9, CLEC11A, CLEC12A, CLEC1A, CLEC2L, CLEC4C, CLIC4, CLIC6, CLIP1, CLIP4, CLK2, CLK3, CLMB, CLN3, CLN5, CLN6, CLN8, CLP1, CLPB, CLPP, CLPTM1, CLPTM1L, CLPX, CLRN2,
CLSTN1, CLTC, CLTRN, CLUH, CLYBL, CMA1, CMBL, CMC2, CMIP, CMSS1, CMTM6, CMTR2, CNBD2, CNDP2, CNGA2, CNIH2, CNKSR1, CNKSR3, CNN2, CNNM2, CNNM3, CNOT2, CNOT3, CNOT6, CNOT8,
CNPPD1, CNPY2, CNPY4, CNRIP1, CNST, CNTD1, CNTN2, CNTROB, COA3, COA5, COA6, COA8, COG2, COG3, COG7, COIL, COL11A2, COL14A1, COL18A1, COL1A1, COL24A1, COL27A1, COL5A1, COL5A3, COL6A2,
COLGALT1, COMMD1, COMMD10, COMMD5, COMMD8, COMMD9, COMP, COMT, COMTD1, COPA, COPB2, COPE, COPG1, COPS3, COPS7A, COPS9, COPZ2, COQ10B, COQ3, COQ4, COQ6, COQ8A, COQ8B, CORO1A, CORO1B,
CORO1C, CORO2B, CORO7, COX10, COX11, COX15, COX16, COX6A2, COX6B1, COX6C, COX7A2, COX7A2L, COXFA4L2, CP, CPAP, CPB2, CPLANE2, CPLX2, CPLX3, CPM, CPNE2, CPNE6, CPSF1, CPSF4, CPSF7,
CPT1A, CPT2, CPTP, CRB3, CRCP, CREB1, CREB3L3, CREB3L4, CREB5, CREBL2, CREG1, CREG2, CRELD1, CRHBP, CRIP1, CRIP2, CRK, CROCC, CRPPA, CRTAP, CRTC1, CRY1, CRYAA, CRYBA4, CRYBB1,
CRYBG2, CRYGN, CRYL1, CRYZ, CS, CSAD, CSF1, CSF2, CSF2RBP1, CSF3, CSN3, CSNK1D, CSNK2A1, CSNK2A2, CSRNP1, CSRNP2, CSRP1, CST3, CST6, CST7, CSTF2, CSTF2T, CTBP1, CTBS, CTC1,
CTDNEP1, CTDP1, CTDSP1, CTDSP2, CTHRC1, CTLA4, CTNNAL1, CTNNBIP1, CTPS2, CTSA, CTSB, CTSD, CTSO, CTSS, CTSZ, CTTNBP2NL, CTU2, CTXN3, CUEDC1, CUEDC2, CUL4A, CUTC, CUX1, CWC15, CWF19L1,
CWF19L2, CXCL1, CXCL10, CXCL5, CXCL9, CXCR2, CXCR3, CXCR4, CXCR5, CXXC1, CXXC5, CYB561D1, CYB561D2, CYB5R1, CYB5R3, CYB5R4, CYBA, CYBC1, CYFIP2, CYGB, CYP11A1, CYP2U1, CYP2W1, CYP4F2, CYP4F3,
CYP51A1, CYREN, CYRIA, CYRIB, CYSLTR2, CYTH2, CYTIP, D2HGDH, DAB2, DACT3, DAGLA, DAPK2, DAPK3, DAZAP2, DBI, DBN1, DBNDD2, DBP, DBT, DCAF10, DCAF11, DCAF12, DCAF13, DCAF15, DCAF17,
DCAF4, DCAF7, DCAKD, DCK, DCLK2, DCLK3, DCPS, DCT, DCTN2, DCTN3, DCTN4, DCTN6, DCTPP1, DCUN1D1, DCUN1D4, DCXR, DDB1, DDI2, DDIT3, DDIT4, DDIT4L, DDN, DDOST, DDT, DDX1,
DDX10, DDX11, DDX20, DDX23, DDX24, DDX27, DDX28, DDX39A, DDX39B, DDX41, DDX42, DDX46, DDX47, DDX49, DDX51, DDX54, DDX59, DEDD, DEF6, DEF8, DEFB4A, DEGS1, DELE1, DENND1C, DENND2B,
DENND3, DENND4A, DENND5A, DENND6B, DENR, DEPDC5, DERL1, DFFA, DGAT1, DGAT2, DGCR2, DGCR6, DGKD, DGKE, DGKG, DGKQ, DGKZ, DGLUCY, DGUOK, DHDH, DHFR, DHH, DHPS, DHRS1, DHRS11,
DHRS13, DHRS3, DHRS4, DHRS7, DHRS7B, DHRS9, DHX16, DHX35, DHX37, DHX38, DHX40, DHX58, DIABLO, DIAPH3, DIO1, DIRAS2, DIS3, DIXDC1, DKK3, DKKL1, DLAT, DLEC1, DLG1, DLGAP3, DLK2,
DLL1, DLL3, DLL4, DLST, DMAC1, DMAC2, DMAC2L, DMPK, DMTF1, DMXL1, DMXL2, DNA2, DNAAF10, DNAAF19, DNAAF4, DNAAF5, DNAAF6, DNAH1, DNAH17, DNAH2, DNAI1, DNAI2, DNAI3, DNAI4, DNAI7,
DNAJA1, DNAJA3, DNAJA4, DNAJB11, DNAJB12, DNAJB14, DNAJB2, DNAJB5, DNAJB6, DNAJB7, DNAJC11, DNAJC12, DNAJC13, DNAJC14, DNAJC18, DNAJC19, DNAJC21, DNAJC25, DNAJC30, DNAJC4, DNAJC5, DNAJC5B, DNAJC8, DNAJC9, DNAL1,
DNALI1, DNASE1, DNASE1L1, DNASE1L3, DNASE2, DNLZ, DNM1, DNM2, DNM3, DNM3OS, DNMBP, DNMT3A, DNPEP, DNPH1, DNTTIP1, DNTTIP2, DOC2A, DOCK10, DOCK2, DOCK6, DOCK8, DOK1, DOK3, DOK4, DOLK,
DOLPP1, DONSON, DOP1A, DOP1B, DPAGT1, DPF1, DPH1, DPH2, DPM1, DPM2, DPP3, DPP4, DPP7, DPP8, DPP9, DPPA3, DPY19L1, DPY19L3, DPYSL2, DPYSL5, DQX1, DRAM1, DRAP1, DRAXIN, DRC10,
DRC11, DRC3, DRC4, DRD1, DRD4, DRG2, DROSHA, DSCR8, DSG3, DSN1, DSTYK, DTD2, DTHD1, DTL, DTWD1, DTX1, DTX2, DTX3, DUS1L, DUS2, DUSP1, DUSP13B, DUSP14, DUSP15, DUSP16,
DUSP22, DUSP28, DUSP3, DVL2, DXO, DYM, DYNC1H1, DYNC1I2, DYNC1LI1, DYNC1LI2, DYNC2I2, DYNC2LI1, DYNLRB1, DYNLT4, DYNLT5, DYRK3, DYSF, DZANK1, E2F1, E2F4, E2F8, EAPP, EBAG9, EBF4, EBI3,
EBPL, ECE1, ECHS1, EDA, EDAR, EDC4, EDEM2, EDF1, EDN2, EDN3, EDNRB, EED, EEF1AKMT2, EEF1AKMT3, EEF1E1, EEF1G, EEF2K, EEPD1, EFCAB11, EFCAB3, EFHD1, EFNA1, EFNA2, EFNA3, EFNA4,
EFTUD2, EGFL6, EGFL7, EGLN2, EGR2, EHBP1, EHBP1L1, EHD3, EID3, EIF1AD, EIF2AK2, EIF2B1, EIF2B2, EIF3C, EIF3D, EIF3F, EIF3G, EIF3H, EIF3I, EIF3K, EIF3L, EIF4A3, EIF4E, EIF4E2, EIF4EBP1,
EIF4G1, EIF4G3, EIF6, EIPR1, ELAC1, ELAC2, ELAPOR2, ELFN2, ELL, ELL3, ELMO2, ELMO3, ELMOD2, ELMOD3, ELOB, ELOF1, ELOVL1, ELOVL5, ELP1, ELP3, ELP5, ELP6, EMC1, EMC10, EMC2,
EMC3, EMC4, EMC9, EME1, EME2, EMG1, EMILIN1, EMILIN2, EML2, EML3, EML6, EMP3, ENAH, ENAM, ENDOD1, ENDOU, ENDOV, ENKD1, ENKUR, ENO2, ENO3, ENO4, ENPEP, ENPP2, ENPP4,
ENTPD1, ENTPD3, ENTPD4, ENTR1, EOGT, EP400, EPB41, EPB41L1, EPB41L4B, EPG5, EPHA1, EPHA2, EPHX1, EPN1, EPOR, EPPK1, EPS15L1, EPS8L1, ERAL1, ERCC1, ERCC2, ERCC3, ERCC6, ERCC6L2, ERFE,
ERGIC2, ERGIC3, ERI2, ERICH1, ERLIN2, ERN1, ERO1B, ERP29, ESM1, ESPN, ESPNL, ESRRA, ESS2, ETFB, ETFBKMT, ETFRF1, ETNK2, ETNPPL, ETS2, ETV2, ETV3, ETV4, EVA1B, EVI2A, EVI2B,
EVI5L, EVPL, EXO1, EXOC1, EXOC2, EXOC3, EXOC3L1, EXOC3L4, EXOC4, EXOC7, EXOC8, EXOSC1, EXOSC10, EXOSC2, EXOSC3, EXOSC4, EXOSC5, EXOSC6, EXOSC9, EXT1, EXT2, EXTL1, EXTL3, EZH1, EZH2,
F13A1, F2, FA2H, FAABTP, FAAP100, FAAP20, FAAP24, FABP1, FABP5, FADD, FADS1, FADS3, FADS6, FAH, FAHD2A, FAM110A, FAM111A, FAM114A2, FAM131B, FAM133B, FAM13A, FAM13B, FAM161B, FAM162B, FAM163A,
FAM167A, FAM167B, FAM168B, FAM170A, FAM174B, FAM174C, FAM181A, FAM193A, FAM193B, FAM216A, FAM219A, FAM219B, FAM220A, FAM221A, FAM241A, FAM3A, FAM76B, FAM78A, FAM81A, FAM89A, FAM89B, FAM8A1, FAM91A1, FAN1, FANCA,
FANCC, FANCD2, FANCF, FANCG, FANCI, FARSA, FAS, FASTK, FASTKD1, FASTKD2, FASTKD3, FASTKD5, FBL, FBLIM1, FBRSL1, FBXL15, FBXL18, FBXL19, FBXL22, FBXL4, FBXL6, FBXO10, FBXO15, FBXO21, FBXO30,
FBXO31, FBXO34, FBXO38, FBXO41, FBXO42, FBXO44, FBXO45, FBXO46, FBXW10, FBXW11, FBXW2, FBXW5, FBXW8, FCAMR, FCER1A, FCGR1A, FCGR2B, FCHO1, FCHSD1, FCHSD2, FCMR, FCRL1, FCRL5, FCRLA, FCSK,
FDPS, FDX1, FDXR, FER, FER1L4, FERMT3, FERRY3, FEZ2, FFAR1, FFAR3, FFAR4, FGD3, FGF1, FGF11, FGF18, FGF20, FGF21, FGFBP1, FGFR3, FGFRL1, FGL2, FGR, FHDC1, FHIP2B, FIBP,
FICD, FIG4, FIMP1, FITM2, FIZ1, FKBP14, FKBP1B, FKBP2, FKBP4, FKBP5, FKBP8, FKRP, FLCN, FLII, FLNB, FLNC, FLT3, FLT3LG, FLVCR2, FLYWCH1, FMN2, FMNL3, FMO5, FN3K, FNDC1,
FNDC10, FNDC4, FNDC5, FNDC7, FNTA, FOS, FOSL1, FOXH1, FOXJ2, FOXK1, FOXK2, FOXM1, FOXO3, FOXO6, FOXP4, FOXRED1, FOXRED2, FPGS, FRA10AC1, FRMD8, FRMPD1, FRRS1, FSCN1, FSD1, FTH1,
FTL, FTSJ3, FUBP3, FURIN, FUT1, FUT7, FXYD5, FXYD7, FYCO1, FYTTD1, FZD5, FZD6, FZD7, G0S2, G3BP1, G6PC2, G6PC3, G6PD, GAA, GABARAP, GABBR1, GABRD, GABRR3, GAD1, GADD45G,
GAL, GALC, GALE, GALNS, GALNT15, GALNT2, GALNT6, GALR3, GALT, GAMT, GANAB, GANC, GAPDH, GAPT, GAR1, GARIN4, GARIN5A, GAS6, GATAD2A, GATC, GBA1, GBA2, GBF1, GBP1, GBP2,
GBP3, GBP4, GBP5, GCC1, GCDH, GCHFR, GCK, GCKR, GDAP2, GDF1, GDF15, GDF2, GDPD4, GEM, GEMIN7, GET1, GET3, GET4, GFI1B, GFM1, GFOD1, GFPT1, GFPT2, GFRA4, GFUS,
GGACT, GGCT, GGN, GGT5, GGT6, GGT7, GID4, GIGYF2, GIMAP1, GIMAP3P, GIMAP4, GIMAP5, GIMAP7, GIMAP8, GINS2, GIPC1, GIPR, GIT1, GJD3, GKN2, GLB1L, GLCCI1, GLIS2, GLMN, GLO1,
GLOD4, GLRX, GLT6D1, GLT8D1, GLTP, GLYAT, GMEB1, GMEB2, GMFB, GMIP, GMPPA, GMPR2, GNA11, GNA12, GNA14, GNA15, GNAT2, GNAT3, GNAZ, GNB1L, GNB3, GNB4, GNG12, GNG13, GNG4,
GNG5, GNG8, GNL1, GNL2, GNL3, GNL3L, GOLGA2, GOLGA4, GOLGA5, GOLGB1, GOLT1B, GORAB, GORASP1, GOSR1, GOSR2, GOT1, GOT1L1, GPA33, GPAA1, GPAT2, GPATCH1, GPATCH2, GPATCH4, GPBAR1, GPD1L,
GPD2, GPIHBP1, GPKOW, GPLD1, GPN2, GPN3, GPNMB, GPR108, GPR119, GPR132, GPR135, GPR137, GPR150, GPR152, GPR155, GPR157, GPR160, GPR162, GPR171, GPR174, GPR176, GPR18, GPR183, GPR25, GPR3,
GPR35, GPR55, GPR65, GPR68, GPR82, GPR84, GPS1, GPS2, GPSM1, GPT, GPX1, GPX3, GPX4, GPX6, GPX7, GRAMD1B, GRAMD1C, GRAMD2A, GRAMD2B, GRAP, GRAP2, GRB14, GREB1, GRHL3, GRHPR,
GRIN1, GRINA, GRK2, GRK6, GRM4, GRM6, GRPEL2, GRWD1, GRXCR1, GSDMD, GSDME, GSKIP, GSN, GSR, GSS, GSTCD, GSTM1, GSTM4, GSTO2, GSTP1, GSTT1, GSX1, GTF2A1, GTF2B, GTF2E1,
GTF2F1, GTF2H2, GTF2H3, GTF2H4, GTF2H5, GTF2IRD2, GTF3A, GTF3C1, GTF3C2, GTF3C5, GTF3C6, GTPBP8, GUCD1, GUCY1A1, GUCY2GP, GUSB, GYPC, GYS1, GZMA, H1-8, H2AC4, H2AC6, H2AX, H2BC14, H2BC6,
H3C8, H4C1, H4C11, H4C2, H4C6, H4C8, H6PD, HAAO, HACD3, HACL1, HACL2, HAGHL, HAL, HARBI1, HARS1, HARS2, HAT1, HAUS1, HAUS2, HAUS5, HAUS7, HAUS8, HAVCR2, HAX1, HBEGF,
HBS1L, HBZ, HCAR1, HCAR2, HCCS, HCFC1R1, HCFC2, HCN2, HCRT, HCRTR1, HCST, HDAC10, HDAC11, HDAC2, HDAC3, HDAC7, HDAC9, HDDC2, HDDC3, HDHD2, HDHD5, HEATR1, HEATR3, HEATR6, HECTD3,
HELQ, HELZ2, HEMGN, HEMK1, HERC2, HERC3, HES3, HES5, HES6, HEXB, HEXIM2, HEYL, HGH1, HGS, HGSNAT, HIBCH, HIC1, HIC2, HIF1AN, HIF3A, HIGD2A, HINT1, HIP1R, HIRIP3, HIVEP3,
HLA-A, HLA-DMA, HLA-DMB, HLA-DOA, HLA-DQA1, HLA-DQB1, HLA-DRA, HLA-DRB5, HLCS, HLTF, HMBS, HMCES, HMG20B, HMGCL, HMGCR, HMGN1, HMGN3, HMMR, HMOX1, HNF1B, HNMT, HNRNPA3, HNRNPH1, HOGA1, HOMER3,
HOOK2, HOXA1, HOXB8, HOXC9, HOXD4, HPCA, HPCAL1, HPGDS, HPN, HPS1, HPS3, HPS4, HPS6, HPSE, HPSE2, HRAS, HRH2, HRH4, HS1BP3, HS3ST6, HSCB, HSD11B1, HSD11B2, HSD17B11, HSD17B12,
HSD17B13, HSD17B2, HSD17B4, HSD17B7, HSD17B8, HSF1, HSH2D, HSP90AB1, HSPA12B, HSPA13, HSPA14, HSPA5, HSPB3, HSPG2, HTR3B, HTR4, HTRA2, HTT, HUS1B, HVCN1, HYAL1, HYAL2, HYAL3, HYCC2, HYOU1,
IARS2, IBA57, ICAM4, ICMT, ICOS, ICOSLG, ID1, ID3, IDH1, IDH3A, IDH3G, IDS, IDUA, IER3IP1, IER5L, IFFO1, IFI16, IFI27L1, IFI35, IFIT1, IFITM2, IFITM3, IFNAR2, IFNGR1, IFNGR2,
IFNL2, IFNLR1, IFRD2, IFT172, IFT20, IFT25, IFT27, IFT38, IFT52, IFT54, IGBP1, IGF1, IGFALS, IGFBP2, IGFBP4, IGFBP5, IGFLR1, IGHMBP2, IGSF8, IGSF9, IKBKE, IKBKG, IKZF4, IKZF5, IL10RA,
IL10RB, IL12A, IL12B, IL12RB1, IL12RB2, IL13, IL15, IL17A, IL17C, IL17D, IL18BP, IL18R1, IL1B, IL1R2, IL1RAP, IL1RN, IL23A, IL25, IL27, IL27RA, IL2RA, IL2RB, IL3, IL34, IL36A,
IL4, IL40, IL4I1, IL4R, IL5RA, IL6, IL6R, IL9R, ILDR1, ILK, ILKAP, ILRUN, IMMP2L, IMMT, IMP3, IMPA1, IMPA2, IMPDH1, IMPDH2, INAFM1, INF2, ING4, ING5, INHBE, INIP,
INKA2, INO80B, INPP4A, INPP5A, INPP5B, INPP5D, INPP5E, INPP5K, INSIG1, INSRR, INTS1, INTS11, INTS12, INTS15, INTS2, INTS3, INTS4, INTS7, IP6K2, IPO11, IPO13, IPO4, IPPK, IQCH, IQGAP1,
IQGAP2, IQGAP3, IQSEC1, IRAK3, IRAK4, IREB2, IRF1, IRF2, IRF2BP1, IRF3, IRF6, IRF7, IRF8, IRGC, IRGM, IRGQ, ISCA1, ISG15, ISG20, ISOC2, IST1, ISY1, ISYNA1, ITGA11, ITGA2B,
ITGA3, ITGA6, ITGAX, ITGB2, ITGB3, ITGB5, ITGB7, ITGB8, ITIH1, ITIH3, ITIH4, ITIH5, ITK, ITPA, ITPR1, ITPR2, ITPRIP, ITPRIPL1, IZUMO4, JADE2, JAG2, JAK3, JAKMIP1, JAKMIP2, JAML,
JARID2, JAZF1, JMJD4, JMJD7, JMJD8, JOSD2, JPH1, JPT1, JPT2, JPX, JRK, JSRP1, JUP, KANK3, KANSL3, KARS1, KASH5, KAT2A, KAT5, KATNAL2, KATNIP, KAZALD1, KBTBD11, KBTBD4, KBTBD7,
KCMF1, KCNA3, KCNA6, KCNA7, KCNAB2, KCNAB3, KCNB1, KCNC3, KCND1, KCNE1, KCNH2, KCNH4, KCNH6, KCNJ1, KCNJ9, KCNK10, KCNK13, KCNK3, KCNK7, KCNMB3, KCNMB4, KCNN1, KCNN3, KCNN4, KCNS1,
KCTD10, KCTD11, KCTD12, KCTD13, KCTD15, KCTD18, KCTD2, KCTD20, KCTD21, KCTD3, KCTD5, KCTD7, KDELR1, KDELR2, KDELR3, KDM1A, KDM4A, KDM4B, KDM4D, KDM6B, KDSR, KGD4, KHDRBS1, KHK, KHNYN,
KHSRP, KIAA0232, KIAA0513, KIAA0753, KIAA1549, KIAA1755, KIDINS220, KIF13B, KIF14, KIF19, KIF22, KIF24, KIF3C, KIF5A, KIF5C, KIF7, KIF9, KIFBP, KIFC3, KIN, KIRREL2, KISS1R, KLC1, KLC2, KLC4,
KLF1, KLF11, KLF13, KLF2, KLF4, KLHDC1, KLHDC2, KLHDC4, KLHDC8B, KLHL10, KLHL11, KLHL17, KLHL18, KLHL2, KLHL20, KLHL26, KLHL27, KLHL30, KLHL33, KLHL35, KLHL38, KLHL42, KLHL8, KLK10, KLK3,
KLK4, KLK8, KLRB1, KLRG1, KMT5A, KMT5B, KNTC1, KPNA1, KPNA6, KPTN, KRABD3, KRAS, KREMEN1, KREMEN2, KRI1, KRT222, KRT23, KRT25, KRT7, KRT75, KRTAP12-2, KRTAP3-2, KTN1, KYAT1, L1CAM,
L2HGDH, LACTB, LAG3, LAIR1, LALBA, LAMA4, LAMTOR3, LAMTOR4, LANCL1, LAPTM4B, LARGE2, LARP4B, LARS2, LAT, LAT2, LATS1, LAX1, LBP, LBX2, LCK, LCMT1, LCMT2, LCN12, LCN6, LCP2,
LDB3, LDHD, LDLRAD4, LDLRAP1, LEFTY2, LEMD2, LENEP, LENG8, LENG9, LEO1, LEPROT, LETM1, LETMD1, LFNG, LGALS1, LGALS3, LGALS7, LGALS8, LGALS9, LGALSL, LGMN, LGR4, LGR6, LHFPL3, LHFPL5,
LHPP, LHX4, LIAT1, LIF, LIG1, LIG3, LIMA1, LIMD1, LIMD2, LIME1, LIMS1, LIMS2, LIN37, LIN54, LIN7C, LIN9, LINGO3, LIPC, LIPH, LIPM, LIPT2, LITAF, LIX1L, LKAAEAR1, LLPH,
LMAN1, LMAN2L, LMBR1L, LMBRD1, LMF1, LMF2, LMNA, LMTK3, LNX1, LOC100505478, LOC102723545, LOC81691, LONP1, LONP2, LPAR2, LPAR5, LPCAT4, LPIN1, LPIN2, LRCH1, LRCH4, LRCOL1, LRFN1, LRGUK, LRIF1,
LRIG2, LRP10, LRP11, LRP8, LRPPRC, LRRC14, LRRC23, LRRC25, LRRC32, LRRC3C, LRRC43, LRRC45, LRRC46, LRRC47, LRRC56, LRRC57, LRRC58, LRRC61, LRRC72, LRRC73, LRRC75B, LRRC8C, LRRC8E, LRRN4, LRSAM1,
LRTOMT, LRWD1, LSG1, LSM10, LSM11, LSM14B, LSM7, LST1, LTA, LTA4H, LTB, LTB4R, LTC4S, LTO1, LXN, LY6D, LY6E, LY6G6E, LY75, LY86, LY9, LY96, LYL1, LYN, LYNX1,
LYPD6B, LYPLA2, LYRM9, LYSMD1, LYSMD2, LYSMD4, LYZ, LZIC, LZTFL1, LZTR1, LZTS2, MAB21L3, MAB21L4, MACF1, MACROD1, MAD1L1, MADCAM1, MADD, MAF1, MAFF, MAFK, MAGED2, MAGOHB, MAIP1, MAK,
MAK16, MALSU1, MAML1, MAN1B1, MAN2B1, MAN2B2, MANBA, MANBAL, MANF, MAP10, MAP1A, MAP1LC3A, MAP1LC3B, MAP1S, MAP2K2, MAP2K3, MAP2K5, MAP2K7, MAP3K10, MAP3K11, MAP3K13, MAP3K14, MAP3K19, MAP3K2, MAP3K8,
MAP3K9, MAP4, MAP4K3, MAP6, MAP7D1, MAPK10, MAPK11, MAPK3, MAPK7, MAPK8IP3, MAPRE1, MAPRE2, MAPRE3, MAPT, MARCHF3, MARCHF6, MARCHF7, MARCKSL1, MARCO, MARK4, MARS1, MASP2, MAST1, MAST2, MAST3,
MAT2A, MATCAP1, MATN1, MATN4, MAU2, MAVS, MBD3, MBD6, MBLAC2, MBOAT2, MBOAT7, MBP, MBTPS1, MC3R, MCAM, MCCC2, MCEMP1, MCFD2, MCM10, MCM2, MCM4, MCM7, MCM8, MCOLN1, MCOLN2,
MCRIP1, MCRIP2, MCUR1, MDC1, MDH1B, MDH2, MDM2, ME1, ME2, ME3, MEAF6, MED10, MED11, MED12, MED15, MED16, MED17, MED20, MED21, MED25, MED27, MED28, MED30, MED31, MED8,
MED9, MEF2A, MEF2B, MEF2D, MEGF8, MEIS3, MEN1, MET, METAP1D, METRN, METTL1, METTL22, METTL27, METTL2A, METTL8, MEX3A, MEX3C, MEX3D, MFAP1, MFAP3, MFAP3L, MFGE8, MFN2, MFSD12, MFSD2B,
MGARP, MGAT3, MGAT4A, MGLL, MGP, MGRN1, MGST2, MGST3, MICAL1, MICALL2, MICOS10, MICU2, MICU3, MIER1, MIER2, MIF, MIF4GD, MIGA2, MIIP, MINAR1, MINDY3, MIOS, MIR1199, MIR129-1, MIR130A,
MIR130B, MIR132, MIR138-2, MIR141, MIR143, MIR145, MIR146B, MIR148A, MIR149, MIR150, MIR152, MIR155, MIR17, MIR17HG, MIR181C, MIR181D, MIR183, MIR18A, MIR195, MIR19A, MIR200C, MIR203A, MIR208B, MIR20A, MIR210,
MIR212, MIR218-2, MIR219A1, MIR22, MIR23A, MIR24-2, MIR27A, MIR2861, MIR29C, MIR301B, MIR330, MIR345, MIR34A, MIR374C, MIR375, MIR3960, MIR421, MIR449A, MIR449B, MIR449C, MIR491, MIR568, MIR759, MIR760, MIR761,
MIR762, MIR92A1, MIR96, MIS12, MIS18BP1, MISO1, MITD1, MITF, MKNK1, MKNK2, MKRN2, MKS1, MLF2, MLH3, MLIP, MLLT1, MLST8, MLX, MLYCD, MMAA, MMAB, MMD, MMGT1, MMP10, MMP11,
MMP24, MMP27, MMS22L, MNAT1, MND1, MOB1B, MOB2, MOB3C, MOCOS, MOCS1, MOCS3, MOG, MOGS, MORN1, MORN4, MOSMO, MOSPD3, MOV10, MPEG1, MPHOSPH6, MPI, MPND, MPP3, MPP4, MPRIP,
MPST, MPV17L2, MPZ, MPZL2, MR1, MRGPRE, MRI1, MRM2, MRM3, MRNIP, MROH1, MROH2B, MROH8, MRPL1, MRPL10, MRPL11, MRPL12, MRPL14, MRPL17, MRPL2, MRPL20, MRPL21, MRPL23, MRPL27, MRPL28
